Set: Exacerbation Of Allergic Asthma
Species: Homo sapiens
Database: Harmonizome dataset DisGeNET Gene-Disease Associations
Link: https://www.disgenet.org/browser/0/1/0/C4546431
Set type: disease
Association: gene-disease associations curated from genetic association studies
Measurement: genetic association by data aggregation from genome-wide association and other genetic association studies

Genes (11):
CCL17, XBP1, AHSA1, RNF19A, GRAP2, MAPK1, NOD1, AIMP2, MAPK14, POLDIP2, CRK
